CAL72
Homo sapiens, Harmonizome dataset DepMap CRISPR Gene Dependency

Osteosarcoma cell line (Cancer Dependency Map)

Link: https://depmap.org/portal/cell_line/ACH-001715
Set type: cell line
Association: gene-cell line associations by sensitivity of cell line to gene knockdown
Measurement: relative cell proliferation

Genes (944):
PDE6C, E2F7, SMCO3, HYCC1, SLC35G1, IFIT5, NPVF, OPALIN, LPAR6, MFAP3, ABCB5, RGS4, TMEM128, ANKRD1, RBP4, ZNF549, OR6B1, HERPUD2, TLR6, FFAR4, PIK3IP1, ASGR1, GCNT1, RALB, LOXL4,
GOLGA7B, AFM, ZNF81, TCEAL1, TAS2R20, ZNF585A, R3HCC1L, ABITRAM, ITGB8, SPATA18, KRT39, PMCH, KRTAP1-5, GLRA2, NTMT2, STX3, CCDC7, TAS2R43, MTUS1, TRIM36, ENOX1, CERK, UBTD1, F9, C6orf62,
USP45, ATPAF1, CRTAC1, PITPNM3, NCAM2, CD302, STK17A, CNGA1, C2orf15, URGCP, SGCB, ULK3, RTL8B, GLO1, GLI2, PYROXD2, SMPX, MGST3, LRRC72, ZNF560, LIPK, MACC1, TMEM65, RASL11B, RALGPS1,
HPS1, PANK1, ZFYVE27, CALR3, EFCAB11, TTC3, ACADVL, LEPROT, BCAS4, NUDT9, OR51A2, STK32A, LGI1, OMA1, NDST4, IL13RA2, TGFB2, AP4S1, SLC16A8, ECI1, DVL2, IFIT1, CAPN11, USP46, ACSS3,
AVL9, KCNA4, ATP6V0D2, DNAJC27, CALCOCO2, PDCL2, HECTD2, FHIT, BSPH1, MIER1, SAA4, HELLS, TTLL12, C12orf42, TSPAN6, SFRP5, CBY1, CABCOCO1, ZNF345, TPH1, APIP, FYB1, CACNA2D1, HECW1, PRKAG2,
PI15, PIP4K2A, C2orf76, RMDN2, GRAMD4, MMP7, ZNF311, MYEF2, GP1BA, SLC16A4, TOMM6, SLCO1B1, LMOD1, FAIM, LONRF3, MLF1, OSBPL8, TCFL5, TTL, PIMREG, ERC2, MEIS1, MIPOL1, THAP7, NAA16,
ZNF639, SEC14L2, PLA2G4C, ZZEF1, P2RY12, MYOF, HIBADH, ZNF83, ZFP62, BLOC1S6, LEKR1, GNAI1, ATP2A3, RFX3, SCYL3, IFT57, YBX2, KLK1, MTMR10, SAGE1, LRRC19, MTX2, LCTL, ZIM3, OR2AT4,
AASDH, TASP1, CDKL5, CCDC126, LGALS12, INHBB, SMDT1, WDR93, MORN2, MARCHF3, ZIC3, OR2D2, RWDD2B, STRADA, PKLR, SPMIP3, OARD1, MPEG1, HOXA11, BEX3, TMEM41A, SCFD2, GHITM, HOXC13, MMEL1,
OR6S1, OSER1, DPY19L1, SLC38A6, SLC49A4, SLC16A12, L3MBTL1, ARMH1, PNPLA8, SLC39A12, SUB1, ARHGEF33, UBXN10, IFNE, KATNIP, PPL, NECAB2, CH25H, MGARP, HORMAD2, CYP26C1, SPTB, ELMO1, FRYL, PRKCA,
CEACAM7, EDIL3, CHP2, KRT28, FAM227B, PLA2G7, ANKMY2, TMEM256, RASA1, IQCB1, KIF9, ZBED11, CST9L, ZNF780B, HIPK3, EDDM3B, FOLH1, COCH, MS4A1, APCS, SPATA20, TSSK1B, DHRS7B, SPAG4, ISM1,
MYLK2, IL20RA, OR5M3, MKKS, TNKS2, ZSCAN23, GXYLT2, SLC5A1, DDX50, ZNF251, MORN4, IFNA10, PON3, PTPN4, GPR21, GRAP2, PPP1R3C, SEMA3C, LRRC40, DNM3, AP5M1, SCX, GNPDA2, FAM9A, SLA,
STAT5B, DCAF16, GPR87, ACOT9, OR14I1, PANK2, IL36R, PLSCR1, MAMSTR, CPNE6, BPI, SLC2A3, VCAN, CYP26A1, REG4, STARD4, NAP1L2, RASD2, RBL1, TM9SF4, PTPRB, ANGPT1, KRTAP29-1, RASL10A, SEC22A,
PPP1CC, MAP4K4, MTRF1, MVB12B, ARNT2, RHBDD3, ANKRD28, VGLL3, CHSY3, TSLIG2, HDIP1, DBX2, TAS2R8, STK39, XKR7, ECI2, ANTXR2, FEM1B, SLC35D1, RGL4, AKAP8L, ST6GALNAC2, CCDC91, THUMPD2, ATAD2,
GUCY1A1, TTLL5, DNAAF6, CD55, ASF1B, HPSE2, POFUT1, HMGB4, SLC71A2, OR4K13, DRGX, ACOX2, SP8, CYP2B6, SEMA3A, SULT1C2, TXNDC17, TTC38, PTPRT, SPINK14, ATP1B4, BCKDHA, GRAMD2B, KCNG2, GALK2,
ZDHHC18, CASTOR1, TAF7L, RABEP1, CYP3A43, SUSD5, ETFRF1, HACE1, KCTD4, CCDC148, CHCT1, MRGPRX1, HOXB6, IL11, DNTT, CTXN2, KRT26, BNIP3, OR5C1, ZNF248, DYDC2, GALNTL6, EXTL2, SIX1, OPRPN,
MATN4, ZNF223, MTMR2, REEP3, LTAP1, HLA-DQA2, ACAD11, EFCAB3, DEPDC1B, ZNF404, FGFR1, IFIT1B, CRHR2, AMPH, TMEM135, RUNDC1, RAB3IP, MNS1, FBXL6, RAB5IF, TCEAL7, MFNG, COMMD8, GSTA4, SLC25A16,
DNAJC12, ALK, PIWIL1, ATG3, CD9, TAF4, OR1E1, RAD52, IL1RAP, TPH2, PGBD4, LHFPL1, DMRTA1, MS4A6A, SEC24A, TGIF2LX, EXOC6, MARK1, ZNF585B, OR2H1, KCNH5, KCTD11, ERAP2, GGT7, TP53,
CXCL9, PELI1, ZBTB41, CDKL3, TMEM138, PPP1R17, FXR1, MGAT4A, NOVA1, SLC5A5, FGF11, DYNC2LI1, LMOD3, IPCEF1, REM2, ANKRD50, ME1, PRRX1, SRI, DNAJC15, ZNF564, TSC22D1, H4C7, TAMALIN, CXCL16,
AGTR2, ATL1, CFAP36, ITGA8, LRRC75B, SUCLA2, TSBP1, C4orf36, LARP1, GGT6, PIGW, MDGA2, ZNF776, FZR1, TMBIM4, DTX4, INHBA, NSD3, PRPS1, SPEF2, FNBP1L, CYTH4, CABP7, CST8, YTHDC2,
SPAM1, ARPP19, ACSM4, ANKRD31, FAM111B, DENND5B, HOXC9, KLRC3, KIAA0753, SV2C, SIGLEC6, SPINK2, SMC1B, FBXO25, RBFOX3, IL23A, IGSF10, SAMTOR, ABLIM1, RFPL2, MSANTD4, FAM219B, ADAD1, ITGAX, TTC9C,
C9orf153, CDKL1, MBD3L1, CCDC43, ADCYAP1R1, SPNS2, DYNLT5, TCIM, DLX1, LY96, CFAP77, CHPT1, PNPLA3, GREB1, RBM46, MOB3B, RAB21, METTL2A, CYP3A5, IL20RB, HNRNPH3, ARHGEF2, ZNF616, PRKAG1, AP4E1,
OR10A2, FKTN, RGS13, LNX1, ZDHHC16, BICD1, RAD21L1, PLAUR, DNAJC10, RC3H2, MARCHF10, GAGE12H, DHRS1, CLEC18A, LDOC1, NEK10, ARL13B, ZSCAN20, DIPK2A, HASPIN, CCNT2, CEP170, STARD3NL, OR7D2, WNT7A,
PLCB2, TMT1B, ZNF607, SCG2, SEC23IP, RNASEL, PJA2, GSDMD, C10orf62, TMPRSS2, CAST, FKBP5, PCNP, NMI, PPP1R42, RSPH9, BAZ1A, RCN2, TUT7, FRMD5, MAP1LC3A, SDCCAG8, CRYZ, CDS1, UQCC5,
OBSL1, PACRG, IGF2BP3, MRTFA, GULP1, USP6, DLK1, CAPRIN2, NGFR, MT1M, CCDC93, STAM2, TMEM95, DSC2, CDADC1, PRKG1, EPHA3, TJP1, IL18R1, SLC18B1, SH3GL3, GLIPR1, PRTN3, ITGA1, LARP4,
GCSAML, ANP32E, REST, TUBA1A, PARL, CHGA, ELMOD1, FAM177B, GNGT1, CNKSR1, IGFBP3, TBC1D32, MVB12A, SLC16A13, TOB1, DYNLT1, SH3GL2, UBE2D1, EN1, MAK, TXNDC16, SHROOM4, SEC23A, ZNF232, CSN3,
PUM2, PCCA, MMP24, P3H1, PTCRA, ARG2, GRIA1, PLD1, TSLP, SERHL2, SPANXN4, GPX8, TMC3, BTBD7, PROK2, CABLES1, SLC25A41, SOCS3, PRAMEF4, KCNG3, RNF167, CHD2, NAA38, TSPAN12, RO60,
NRGN, TFPI, MLLT3, F5, MARCHF9, DSG3, NAP1L3, NUTM2G, PCDHB11, RNF34, PTPDC1, CIC, SMARCAL1, SLC13A5, SACK1C, CPLANE2, RNF138, LRRIQ1, CD84, CAPSL, ALDH9A1, RNF213, OR5D16, PDK4, CYTIP,
DLX2, CASP6, APOL5, SLC25A40, GCAT, FAS, TMEM243, SPATC1, ENTREP1, KLHL27, PTPRG, VWC2L, CASP1, WDR5B, OLA1, CATSPER4, ZFP69, MS4A3, SLC9C2, GPR18, IL17RC, AXDND1, STEAP1, FOXO3, SIAH1,
C1QL1, CHD9, TMX1, YME1L1, KPTN, POGLUT3, ADM5, GSDMC, FCHO1, RAB12, CEP20, PLCB1, RHEBL1, SCUBE1, CAPS2, TAS2R5, TGFBRAP1, MYBL1, FGF7, RNF128, SLC12A8, OR11L1, LONP2, CHCHD3, VDAC2,
GTSF1, SLCO6A1, ZNF711, PLA2G5, CD1E, SORBS2, ZNF816, CHEK2, GLIPR1L1, LATS1, SLFN12L, TXNDC9, OFD1, SERPINB1, FANCM, TOR1AIP1, ASNSD1, BIN1, STPG1, CIMIP1, ALDH16A1, TCN1, ZNF714, LBX1, NDFIP2,
SLC25A24, RBM44, MAGI2, CAMKK1, SLC24A5, TSPAN16, ARHGAP11A, CABLES2, OR5F1, KPNA6, RIC3, PPP1R3E, FBXO42, MUC1, SEMA3E, ZCCHC10, JTB, OLFML1, OR13C2, HOXD11, GPNMB, PBK, SPRYD7, MARVELD3, ABCD2,
ZCCHC4, CCDC149, PIBF1, LRRC34, PHYHIPL, DERL2, ZNF33A, STEAP2, CPNE8, FKBP14, ZNF780A, SACS, IL36B, NUDT6, TRA2A, MTFP1, H3C1, KPNA4, TMEM143, DORIP1, TIMM8A, MITD1, FRK, GGNBP2, DOCK7,
P3H4, H1-2, CHST10, NAP1L5, MZT2A, DEFB110, C9orf85, RTCA, RPGRIP1L, MIA2, MBD6, TM4SF20, CACNG6, ADAMTS5, CAAP1, STRBP, SERINC3, PON2, IFIT2, PCMTD1, TNIP3, DRG1, NIPSNAP1, SLC6A5, FBXL15,
SHC3, TSPAN13, TAS2R10, CCDC138, OR7G2, H4C6, BMP3, DIAPH3, USP1, CMIP, PLEKHA8, GABRA2, GXYLT1, IGFBP1, TINAG, SHOC1, SUGCT, ANGPTL3, UCK2, CACNG2, GDF3, ADGRF4, TPPP2, GNG11, PAQR6,
TMEM244, EFCAB6, SPEM1, CFH, ZNF600, ADIG, NME8, TMEM186, REV3L, KLHDC1, S100A10, PRR32, CYP39A1, SLC30A7, APMAP, CYP2A6, CKAP2L, NECAP1, TMEFF1, KRTAP4-3, C1orf174, OR56A3, TMEM156, LYST, SPRED1,
ARID5B, H2AJ, TMEM184C, CAMK2G, SCAND1, CAPN13, SKAP2, ERGIC3, SAT2, ADAM7, CEACAM4, PPIH, STOML2, FLVCR2, DYNLRB2, BCORL1, RARB, LANCL3, KDR, ZNF93, MEIOC, CRYGA, ALKBH3, SGSM1, HSD3B1,
CRP, ZRANB2, TESK2, FPGT, ZNF658, NHS, PHEX, ZNF621, CYTH1, ICOS, PGM2L1, GGCT, CTAGE9, FSCN3, CSGALNACT1, LGI2, BCL2A1, ZNF283, ATG2A, NWD1, HNRNPA2B1, CYP2R1, SAMD3, APOBEC3G, SUGP2,
DUSP12, PDZD9, MICU2, RAD54L2, FXR2, MAGI1, RETREG1, METTL25, PLEC, FBXL4, UCHL5, GUF1, EVI2B, IRS4, OR6B3, PRPF40B, SENP2, ZBP1, MAP2K4
